GRSF1 HepG2
Homo sapiens, ENCODE eCLIP, as collected in the RBP Gene Set Collection v1.0

Content: genes whose RNA carries reproducible eCLIP peaks of the protein in the named cell line

Bound RNAs (570):
ABCF3, ABHD2, ABL1, ACADS, ACAP3, ACTR1B, ACVR2B, ADAM9, ADIPOR2, ADISSP, ADNP2, ADRA2C, AFDN-DT, AGAP1, AGFG1, AGRN, AHNAK, AKAP6, ALDH16A1, ALDH4A1, AMMECR1L, ANAPC2, ANKRD11, ANKRD28, ANKS1A,
ANO9, AOC3, AP3D1, APEX1, APMAP, APOB, APOL1, ARAP1, ARFGEF2, ARHGAP26, ARHGAP35, ARHGEF1, ARHGEF16, ARID3A, ARL5B, ARL6IP1, ASGR1, ASGR2, ASPHD1, ATF4, ATF6, ATG9A, ATN1, ATOSA, ATP5F1B,
ATP5PO, ATP8B2, ATXN1, ATXN7L3, AXIN2, B3GALT6, B4GALT2, B4GAT1, BANF1, BAP1, BAZ1A, BAZ2A, BCAR1, BCL2L2-PABPN1, BISPR, BLTP2, BRK1, BSG, BST2, BTBD7, BTN2A1, C1orf115, C2orf72, C6orf62, CAD,
CAPRIN2, CAPZB, CARD10, CASD1, CBFB, CCDC183, CCDC85C, CCND1, CDC42BPB, CDT1, CDV3, CELF1, CELSR3, CENPX, CEP250, CFAP97, CIRBP, CLPB, CLPTM1L, CMTM4, CNNM3, CNOT12, CNP, CNTROB, COL18A1,
COL27A1, COL9A3, COPB2, COQ7, CPA6, CPNE1, CPOX, CREBL2, CRTC1, CTDSPL, CTSA, CXXC5, D2HGDH, DCPH1, DCUN1D2, DDIT4, DDOST, DDX42, DEXI, DGCR2, DGKI, DHCR24, DHRS2, DHRS4, DLG1,
DMPK, DOHH, DOK6, DSG2, DVL1, DYNLL2, EBP, EDEM1, EFHC1, EI24, EID2, EIF3A, EIF4B, EIF4H, ELAVL1, ELL, ELOC, EMILIN1, EPB41, EPB41L5, EPHA2, EPHB4, EPOP, ERBB2, ERICH1,
ERMP1, ERO1A, ESPN, ESRRA, EXOC2, EXOC3L4, EXOC7, F7, FADS2, FAM117A, FAM120A, FAM20B, FAM20C, FARP2, FBH1, FBL, FBXO45, FIGN, FKBP2, FKBP9, FMNL2, FOXQ1, FRAS1, FTCD, FUS,
G3BP1, GAA, GAPDH, GATD1-DT, GHITM, GJC2, GLDC, GLG1, GLUL, GM2A, GMDS, GNA11, GNB2, GOLGA3, GOLIM4, GORASP2, GPBP1, GPHN, GPR35, GPT2, GPX3, GREB1, H3-3B, HAPSTR1, HDAC4,
HDGF, HEG1, HIC2, HIF1AN, HIPK1, HK2, HMGXB3, HNF4A, HNRNPA1, HNRNPD, HNRNPM, HOMER3, HSF1, HYOU1, IBA57, IGF1R, IGFBP4, ILF3, ILRUN, IMP4, IMPDH2, INPP5A, IQSEC1, ISY1-RAB43, ITGB5,
ITM2C, JPT2, KDM2A, KEAP1, KHNYN, KHSRP, KIAA0753, KIAA0825, KIAA2013, KIF13B, KIF1B, KLHL24, LAMP1, LAP3, LARP1, LEMD2, LINC00115, LINC00511, LITAF, LMNB2, LMTK1, LONP1, LOXL4, LRG1, LRP1,
LRPAP1, LRRC20, LRRC59, LSM14B, LZTS2, LZTS3, MACROH2A1, MAF1, MAL2, MAP2K7, MAP3K11, MAT1A, MAVS, MBD2, MC1R, MCF2L, MDC1, MEGF8, MESD, METTL21A, MGAT5, MGME1, MGMT, MINDY2, MIR1228,
MLEC, MON1B, MPND, MRFAP1, MRGBP, MROH1, MRPL19, MRPS18A, MSL1, MTCL2, MTCO1P12, MTG1, MTHFD2, MTND6P22, MTND6P3, MTND6P4, MTSS2, MTTP, MVB12A, MVD, MYDGF, MYO1D, MZT2B, NAB2, NAP1L1,
NAP1L4, NAT14, NCKAP1, NDRG2, NDST1, NECTIN2, NEDD4L, NELFB, NES, NEU4, NFATC2IP, NFE2L1, NFKB2, NFKBIL1, NIBAN2, NINL, NIPA2, NOC2L, NOL4L, NOMO2, NOP53, NOP9, NORAD, NOTUM, NPTXR,
NR2F6, NSD2, NTAN1, NUCLEOLIN, NUDC, NUMA1, NXN, OAZ2, OGFOD3, OPA1, ORMDL3, OSBP, PABPN1, PACSIN3, PAQR8, PARP10, PATZ1, PBX2, PBXIP1, PC, PCBD2, PCGF5, PCYOX1, PDIA3, PDIA6,
PFN1, PGPEP1, PGRMC2, PHETA1, PHF10, PHF19, PHKA2, PHRF1, PICALM, PITPNA, PKP3, PLEC, PLEKHB1, PLXNB1, PLXND1, POFUT4, PPP1CC, PPP2CB, PPP6R2, PRKDC, PRNP, PRRC2A, PRXL2B, PSAT1, PSMB6,
PTMA, PTOV1, PTPN12, PTPRF, PTPRN2, PUM2, PUS1, PYCR1, QSOX1, QSOX2, RAB21, RAB35, RAB40C, RAB43, RABL6, RANBP2, RAP2A, RARRES2, RASA1, RASA2, RAVER1, RBM10, RBM12, RBM38, RBPJ,
RCC1, RCC1L, RCC2, RELN, RER1, RETREG2, RETREG3, REXO2, RFLNA, RGP1, RGPD2, RGS12, RHOT2, RNF168, RNF31, ROBO1, RPA1, RPL36A, RPL36A-HNRNPH2, RPL4, RPN1, RPS14, RPS17, RPS2, RPS4X,
RPS6KA3, RRBP1, RREB1, RXRA, SACK1H, SAP30, SAR1A, SCD, SDHAP4, SDHC, SEC14L1, SEMA3G, SEMA4C, SFXN4, SH3BP4, SH3GL1, SHANK2, SHF, SIAH1, SKI, SLC16A3, SLC17A9, SLC19A1, SLC1A2, SLC20A1,
SLC25A28, SLC25A42, SLC29A1, SLC38A10, SLC39A1, SLC39A5, SLC39A7, SLC4A2, SLC66A2, SLC7A5, SLCO2B1, SMAD4, SMARCC1, SMARCD2, SMCO4, SMDT1, SNF8, SNHG7, SNORD3B-1, SNX27, SOD2, SPAG16, SPECC1L, SPECC1L-ADORA2A, SPEN,
SPIN1, SRF, SS18L1, SSC4D, ST6GAL1, ST6GALNAC6, STAG3L5P-PVRIG2P-PILRB, STC2, STMN3, STT3B, STUB1, STX10, STX4, SUN2, SURF1, SURF4, SURF6, TAF4, TCF20, TFAP4, THOC3, THRA, TIMM13, TKFC, TKT,
TM2D2, TM9SF3, TMBIM1, TMEM11, TMEM121, TMEM129, TMEM141, TMEM219, TMEM64, TMUB1, TNK2, TNRC18, TNRC6C, TNS1, TNS3, TOMM20, TOMM40, TOR4A, TRAF2, TRAM2, TRAPPC2L, TRIB3, TRIR, TRRAP, TSG101,
TTC6, U2AF2, UBE2Q1, UBE4B, UBTD2, UGDH, UGGT1, UGP2, UNC50, UNG, URM1, USO1, VAV2, VPS53, VWA1, WASHC4, WDR1, WDR5, WDR6, WDR82, WSB2, WTIP, XYLT2, YIPF3, YKT6,
YWHAE, ZBED3, ZC3H7B, ZCCHC3, ZDHHC18, ZFHX3, ZFPM1, ZGPAT, ZNF316, ZNF358, ZNF362, ZNF444, ZNF639, ZNF664, ZNF740, ZNF768, ZNF770, ZNF787, ZNF865, ZSCAN29
